Organism: Homo sapiens
Source: ChEA3, GTEx co-expression library
Content: the 300 genes whose expression follows the factor's most closely across GTEx samples

Co-expressed genes (300):
ERO1A, LINC01269, SAMD9, TMPRSS11E, ECM1, EMP1, MUC21, IL36A, SPRR3, TMPRSS11B, TMOD3, PRSS27, KRT78, SLK, RAET1L, VPS4B, KLK13, ESPL1, VSIG10L, MALL, CRNN, CYSRT1, BLZF1, GPR78, CIMAP2,
FALEC, ANXA1, RNF223, PADI1, TTC9, SPINK5, SPINK7, PPL, BMAL2, MEAK7, A2ML1, CRCT1, CNFN, CRYBG1, TRIM16, MAL, EPGN, ZNF185, SACK1A, KRT4, TGM3, GRPEL2, CPNE3, PAX9, OTOP3,
GBP6, IL1RN, NIBAN2, ZNF562, SPTLC1, CSTA, ARK2N, KLK12, CAPN14, FAM25A, PHACTR4, LYPD2, RAB10, PPP4R1, RNASE7, DSG3, SERPINB2, TMPRSS11D, MTPN, USP6NL, TMEM40, KLK10, CRYBG2, NAA20, CSTB,
SERPINB3, MAB21L4, ZNF431, RNF222, DSG1-AS1, SMAGP, TICAM1, PRDM1, TGM1, RAET1E, LINC02178, ENDOU, FUT6, FBXW10B, KRT13, GJB2, TMPRSS11F, TUBA1C, SPRR1A, ZDHHC13, SCEL, ADH7, EPIST, SERPINB13, DSC2,
OXSR1, EPS8L1, UGT1A7, ZNF770, SPRR2D, STN1, CSTF2, TXNDC17, EPHA2, SPRR2A, IGFL1, LINC02538, TMPRSS11A, IL12A-AS1, RNF169, USH1G, TTC22, LINC02487, ARF6, MIR3972, PRSS22, CSNK1A1, C6orf132, HOXA1, S100A14,
NPEPPS, S100A16, PLEKHM1, RHCG, TMC1, TVP23B, MUC22, RAET1G, LINC00330, RIOK3, PITX1, LNX1, GRPEL2-AS1, SLC7A1, PGM2, NMU, TXN, ZNF561, TMPRSS11BNL, ACOX3, HCG22, FUT3, PIGN, ZSWIM4, MAB21L3,
ZNF823, NT5C2, EVPLL, DUSP11, CAST, SMC4, LMO7, TWF1, TPRG1, SOWAHC, RANBP9, ZNF430, DYNAP, CLDN17, C1orf116, CDK7, MOSPD1, PPP2R2A, RHOD, PYM1, ATG9B, LINC00958, ACBD3, ADGRF1, NLRX1,
GRHL3, PADI3, TPRXL, MARCHF5, YOD1, FMO9P, CLINT1, CDKN2AIP, RNF225, PLIN3, GID8, EHF, GOLPH3L, TICRR, TAF1B, BRCC3, SPRR1B, FAM135A, NCCRP1, SPTY2D1, ZDHHC5, LINC02323, C15orf62, VANGL1, DAPP1,
EPHA1, DKK4, CLCA3P, BARX2, SREK1IP1, PRDM4, IL12A, PTK6, FGFBP1, SLC25A43, CBR3, RCOR1, INCENP, FCHO2, ITCH, THOC3, FABP5, EDAR, N4BP3, FABP12, DDX6, FAM25G, S100A10, METAP1, RABGGTA,
PALB2, DCTN5, PKN2, LCMT2, GALNT1, AFG2B, NCK1, GNA15, SNX16, EEA1, MARCHF7, TRIP10, NIP7, TMPRSS11GP, MRPS10, ANKRD20A11P, GSTP1, CCNYL1, CRABP2, CAPN1, GNAI3, ITPRIPL2, SLC8A1-AS1, TACSTD2, RAP2B,
CLCA2, SPIN4, NUP37, TRIM56, IVL, CLIC3, NANP, TTLL12, SERTAD2, ACTR3, DUSP5, CCDST, SYNCRIP, ZNF860, TP53I3, AQR, IL1A, ATP11B, PRMT5, S100A2, MAST4, BTBD7, MPZL2, LINC00536, MREG,
CCNG2, RALA, KRR1, MED1, YME1L1, RND3, ULBP2, WDR26, FOXI2, DIS3, MPHOSPH10, RAB5B, PPP2R5E, VRK2, RIPK4, PBRM1, TIPRL, LINC01873, IPPK, ZNF714, TAX1BP1, ETF1, FCF1, SCEL-AS1, GRHL1

Transcription factor: ZNF426 (zinc finger protein 426)
